viable (part 1 of 7)
Drosophila melanogaster, FlyBase phenotype annotations (phenotypic class, or the anatomical structure affected)

A phenotype that is survival to mature adulthood, where mature is defined as after adult stage A3 (FBdv:00006012).

Identifier: FBcv:0000349
Parent terms: is a phenotypic class
Child terms with annotated genes: partially lethal - majority live (159)
Aspect: phenotypic class

Genes whose perturbation gives this phenotype (4680):
- ECSIT: ECSIT<PL00455>
- mir-34: mir-34<null> PMID:41381577
- Msp300: Msp300<sz75> PMID:18820482; Msp300<sz75>
- CaMKII: CaMKII<118E-9> PMID:15340080; CaMKII<8-M1> PMID:18245350
- CG4702: CG4702<PL00199>
- CG5569: NdufAF3<EY11859>
- Su(rst)C94: Su(rst)C94<C94> PMID:10978286
- Drsl4: Drsl4<SK4> PMID:29051389; Drsl4<SK2> PMID:29051389
- Set: Set<EY09821>
- emc: emc<ip11> PMID:8807299; emc<20> PMID:8843398; emc<4218> PMID:8698238; 11 more
- plum: plum<Δ1> PMID:23664613
- mus81 (mus81): mus81<5.1> PMID:17075047; mus81<Nhe> PMID:22022278
- mir-31b: mir-31b<KO> PMID:25535920
- Efhc1.1: Efhc1.1<KO> PMID:21835885
- CG9933: CG9933<EY14223>; CG9933<e00533>
- sowah: sowah<f01127>
- CG7255: CG7255<e00992>
- hzg: hzg<P69> PMID:31491385; hzg<MI02112-GFSTF.1> PMID:26102525; hzg<c02324>; 2 more
- Ptp4E: Ptp4E<1> PMID:18237413
- lft (lowfat): lft<TG2> PMID:19710173
- CG4598: CG4598<EY07096>
- Nlp: Nlp<CC01224> PMID:17194782
- wts: wts<GAL4> (recessive) PMID:16143107
- wnd: wnd<PL00532>
- Mcm5: Mcm5<A7> PMID:17565942
- CG9899: Ctr9L<LF> PMID:40763999
- CG4511: PhLP3<EY13373>
- Drat: Drat<CB03410> PMID:17194782
- srb: srb<1>
- Pu (Punch): Pu<rhd17> (recessive) PMID:3115849; Pu<rZ2> (recessive) PMID:2500290; Pu<rWE75> PMID:7706401; 12 more
- beat-IIb: beat-IIb<MI03102> PMID:25824290; beat-IIb<MI03102-GFSTF.0> PMID:25824290
- Ccdc114: Ccdc114<CR> PMID:35922464
- Cpr92F: Cpr92F<c03081>
- jar: jar<EY06619>; jar<mmw14> PMID:10588662; jar<C865> PMID:10523504
- PolZ1: PolZ1<B1> PMID:1474914; PolZ1<ZII-1713> PMID:15166149; PolZ1<A1> PMID:1474914; 4 more
- kraken: kraken<EP2121> PMID:9831651; kraken<EY11826>
- TFAM: TFAM<APEX2> PMID:33268479; TFAM<APEX2> PMID:34180963
- CG8209: CG8209<EY09016>; CG8209<CB02086> PMID:17194782
- CG7692: CG7692<f07642>
- CG9330: CG9330<EY16541>; CG9330<f04902>
- Vajk1: Vajk1<f03248>
- mir-986: mir-986<KO> PMID:25535920
- Pph13: Pph13<hazy> PMID:12900454
- Tbc1d15-17: Tbc1d15-17<d05023>
- PGRP-LE: PGRP-LE<112> PMID:15538387
- CG14636: CG14636<EY04176>
- TfAP-2: TfAP-2<stummelbein> PMID:11262225
- osa: osa<MI02292-GFSTF.0> PMID:25824290
- Actbeta: Actβ<OMD> PMID:25820349
- CG44325: CG44325<f07307>
- sno: sno<CC01032> PMID:17194782
- RpS3: RpS3<5>; RpS3<prv11> PMID:9539436; RpS3<prv9> PMID:9539436
- CG4462: CG4462<c00832>
- rmp: rmp<1>
- fuss: fuss<delDS> PMID:30730884; fuss<MI13731> PMID:30730884
- dhd: dhd<KO> (female) PMID:38750349
- CG2663: CG2663<PL00506>
- Ucp4C (Uncoupling protein 4C): Ucp4C<e03988>
- Rim: Rim<MI03470> PMID:25824290; Rim<EY12862>; Rim<EY05246>; 3 more
- Rab1: Rab1<EYFP> PMID:25942626
- Dip-B: Dip-B<EY00740>
- CG6321: CG6321<PL00259>
- CG5225: CG5225<e01313>
- Gcat: Gcat<e04492>
- Trpm: Trpm<37>; Trpm<MI05302> PMID:25824290
- msl-2: msl-2<Δ36.Ubi.Tag:FLAG> (female) PMID:31320325; msl-2<Δ13d.Ubi.Tag:FLAG> (female) PMID:31320325; msl-2<R543A.Ubi.Tag:FLAG> (female) PMID:31320325
- Nmdmc: Nmdmc<CB02647> PMID:17194782; Nmdmc<EY08061>
- Ino80: Ino80<Tel-1> PMID:11805059; Ino80<EY09251>
- GstD11: GstD11<f03487>
- CCAP: CCAP<EY15558>; CCAP<exc> PMID:22593051
- PGRP-SD: PGRP-SD<sk1> PMID:27851910; PGRP-SD<Δ3> PMID:15448690
- CG9018: CG9018<f03052>
- EloA: EloA<G4930> PMID:24204884
- Su(var)320: Su(var)320<1>
- Mocs1: Mocs1<13> PMID:3092803; Mocs1<5> PMID:3092803; Mocs1<4> PMID:3092803; 3 more
- Pax (Paxillin): Pax<EY11633>
- EMRE: EMRE<1> PMID:31042479
- tx: tx<1> PMID:7672575; tx<e01478>; tx<52j>
- gl(1)170-20: gl(1)170-20<X-170-20>
- Mvb12: Mvb12<e04401>
- BG02386: BG02386<BG02386> PMID:17028343
- Spec2: Spec2<EY05334>
- Cisd2: Cisd<G6528> PMID:31784520
- for: for<NP7361> PMID:33944658; for<e02991> PMID:33944658; for<EY10922>
- CG4570 (uncharacterized protein): CG4570<CB02124> PMID:17194782
- meso18E: meso18E<EY07842>
- v(3)03699: v(3)03699<03699>
- Ac3: Ac3<EY10141>
- CG12093: CG12093<f07141>
- yki: yki<AcidA> PMID:30032991; yki<S74A> PMID:32032548
- lncRNA:CR45054 (long non-coding RNA:CR45054): lncRNA:CR45054<KO> PMID:27516619
- Men: Men<Ex109-> PMID:21900270; Men<Ex57-> PMID:21900270; Men<Ex77-> PMID:21900270; 16 more
- lncRNA:CR42858: lncRNA:CR42858<KO> PMID:27516619
- CG11768: CG11768<EY06342>
- acd(2)5F3: acd(2)5F3<5F3> PMID:9405700
- Srp54: Srp54<GS15334> PMID:31292260
- Dlip3: Dlip3<T97M> PMID:18761008; Dlip3<K126M> PMID:18761008; Dlip3<1J2> PMID:18761008; 3 more
- sls (sallimus): sls<rL182> PMID:10934048; sls<04860a> PMID:11062264; sls<04860a> PMID:10934048; 1 more
- CG14507: CG14507<c00851>
- boss: boss<11> PMID:2276620; boss<2> PMID:2276620; boss<1> PMID:2276620; 7 more
- Arfip: Arfip<d04253>; Arfip<EY11874>
- yps: yps<JM2>; yps<JM2> PMID:11782413
- mino: mino<z3-5967> PMID:23788724
- Snoo: Snoo<174> PMID:17507396; Snoo<EP2510> PMID:17289352; Snoo<EP2004> PMID:17289352; 3 more
- vimar: vimar<B6-2-30> PMID:9533953; vimar<B6-2-30>
- mam: mam<40-rv5>; mam<EY08654>
- east: east<ETX3> PMID:10806477; east<ETX3> PMID:12665554; east<1> PMID:17476334; 2 more
- asRNA:CR42254: asRNA:CR42254<e00165>
- Kal1: Kal1<d01966>
- fd59A: fd59A<2> PMID:24512689; fd59A<1> PMID:24512689
- pch2: pch2<EY01788a> PMID:18957704
- et: et<18A> PMID:20689801
- wrm2: wrm2<d02813>
- CG6885 (uncharacterized protein): CG6885<e01335>
- TrpRS-m: TrpRS-m<EY08134>
- sgg: sgg<CA06683> PMID:17194782; sgg<isoA> PMID:32760087; sgg<PP-SFS> PMID:32760087; 9 more
- CD98hc: CD98hc<PL00285>
- Wdr24: Wdr24<f06205>; Wdr24<1> PMID:36577058; Wdr24<1>
- CG12224 (uncharacterized protein): CG12224<SK6> PMID:29051389; CG12224<SK2> PMID:29051389
- POLDIP2: POLDIP2<EY08866>
- Diap2: Diap2<7c> PMID:16894030; Diap2<E119> PMID:17068333; Diap2<E151> PMID:17068333; 1 more
- Su(var)321: Su(var)321<1> PMID:19057646
- Pof: Pof<EP2285> PMID:15210994; Pof<D2> PMID:17318176; Pof<D31A> PMID:17318176; 12 more
- Cmpk: Cmpk<EY08785>
- Tbcc: Tbcc<f06868>
- HP4: HP4<41> PMID:18162556; HP4<EY01733> PMID:17255947
- 3R-31-22: 3R-31-22<3R-31-22>
- CG7694: CG7694<EY05839>
- Wwox (WW domain containing oxidoreductase): Wwox<f04545>; Wwox<1> PMID:16007179
- Cals: Cals<c03483>
- Vlet: Vlet<e04310>
- snRNA:U1:95Cb: snRNA:U1:95Cb<Δ> PMID:37917726
- Cpr66D: Cpr66D<c05937>
- Fer2LCH: Fer2LCH<EY10256>
- fng (fringe): fng<M69> PMID:11493544; fng<52> PMID:9247339; fng<2> PMID:11493544; 1 more
- DAAM (Dishevelled Associated Activator of Morphogenesis): DAAM<EGFP> PMID:24586196; DAAM<Ex4> PMID:35563792; DAAM<Ex4> PMID:26180192; 5 more
- lncRNA:TS23: lncRNA:TS23<KO> PMID:27516619
- bsh: bsh<2> PMID:23454478; bsh<1> PMID:23454478
- T48: T48<X3.1> PMID:7915131; T48<CC1.2> PMID:7915131; T48<V2.1> PMID:7915131; 1 more
- Plc21C: Plc21C<c00245>
- Ack: Ack<10b> PMID:18816840; Ack<10b> PMID:27462444; Ack<29b> PMID:18816840; 1 more
- Adk2: Adk2<EY07694>; Adk2<CB04917> PMID:17194782
- Mod(var)1474: Mod(var)1474<1474> PMID:11901117
- CG5618: CG5618<f05961>
- mus201: mus201<D1> PMID:1474914; mus201<ZII-1953> PMID:15166149; mus201<MMS-5> PMID:11267835
- dap: dap<9> PMID:11807025
- YME1L: YME1L<del> PMID:26160069
- CG15256 (uncharacterized protein): CG15256<f04709>
- CG2712 (uncharacterized protein): CG2712<f08040>
- Tsp42Ef (Tetraspanin 42Ef): Tsp42Ef<GSG5255> PMID:18202369
- E(rst)B246: E(rst)B246<B246> PMID:10978286
- CG3556: CG3556<d04151>
- mia: mia<EY07883>
- CG11155: ukar<CR70473-TG4.1> PMID:38569548; ukar<null> PMID:38569548
- bf: bf<1>
- miple2: miple2<c04774>; miple2<Δ396> PMID:25380037
- CG43333: CG43333<e03947>
- kra: kra<f05932>; kra<EY11022>
- tu(2)bw: tu(2)bw<50j>
- Hsl: Hsl<1> PMID:33538247
- sbr: sbr<1> PMID:11779805
- Su(var)302: Su(var)302<1>
- gdrd (goddard): gdrd<1> PMID:33712569
- lncRNA:CR45242: lncRNA:CR45242<KO> PMID:27516619
- Pfrx: Pfrx<GT16-8> PMID:11156992
- phol: phol<EP559> PMID:12466196; phol<81A> PMID:12466196; phol<106C> PMID:12466196
- abo (abnormal oocyte): ao<EY13277>
- Cln7: Cln7<84D> PMID:31666534; Cln7<36H> PMID:31666534
- Hsp26: Hsp26<EY10556>
- egh: egh<cm> PMID:9533964; egh<medley>; egh<cm> PMID:16979554
- Syt7 (Synaptotagmin 7): Syt7<6-M193> PMID:15340080
- CG31077: CG31077<f01593>
- CG13124: CG13124<d10773>
- Bin1: Bin1<R7-18> PMID:15649476; Bin1<R7-18> (poor)
- noi: noi<12> (male) PMID:9528755; noi<20> PMID:9528755; noi<1> (female) PMID:9528755; 4 more
- sina (seven in absentia): sina<3> (recessive) PMID:2146028; sina<2> (recessive) PMID:2146028; sina<SH> PMID:17561381; 1 more
- Su(var)323: Su(var)323<1> PMID:19057646; Su(var)323<1>
- Cen: Cen<f04787>; Cen<f04787> PMID:19427213
- tin: tin<R321N> PMID:37691628
- dkl: dkl<1>
- ERp60: ERp60<EY03750>
- CG7974: CG7974<G23564>
- mo: mo<1>
- CG18190: EB-SUN<KO> PMID:39475714
- Caper: Caper<CC01391> PMID:17194782
- CG14990: CG14990<f07267>
- Cad89D: Cad89D<e03186>
- st: st<28>; st<27>
- Trm7-34: Trm7-34<e02001>; Trm7-34<e02001> PMID:31943105
- CG6178: CG6178<EY07693>
- Su(var)327: Su(var)327<1> PMID:19057646; Su(var)327<1>
- Sin1: Sin1<e03756>; Sin1<e03756> PMID:17369395
- hb (hunchback): hb<NRE4> PMID:9660969; hb<NRE5> PMID:9660969; hb<NRE.GU12AG> PMID:9660969; 8 more
- rha: rha<e00367>
- HIPP1: HIPP1<ΔCLD14.3> PMID:35092858; HIPP1<ΔCLD31.2> PMID:35092858
- ec: ec<spok> PMID:17879315
- Nost: Nost<df004> PMID:30733382; Nost<df004> PMID:25413347; Nost<c06792>; 2 more
- Rnf11: Rnf11<e04618>
- smd: smd<1>
- Cyp9f2: Cyp9f2<f01799>; Cyp9f2<e01795>
- rho: rho<ve-1> PMID:16174741; rho<ve-1> PMID:9644838; rho<ve-1>; 2 more
- Kr-h1: Kr-h1<05208rev> PMID:10816971
- CG6659: CG6659<EY09396>
- Hrb87F (Heterogeneous nuclear ribonucleoprotein at 87F): Hrb87F<Y1217> PMID:7935465; Hrb87F<CC00189> PMID:17194782; Hrb87F<BG02743> PMID:31292260
- 2L3064: 2L3064<2L3064> PMID:17603108
- nub: nub<62d>; nub<1> PMID:9326622; nub<2> PMID:9326622
- CG12698: CG12698<f01404>
- lncRNA:TS10: lncRNA:TS10<KO> PMID:27516619
- ND-MLRQ: ND-MLRQ<f00651>
- CG4497 (uncharacterized protein): CG4497<f05611>
- trsn: trsn<Δ> PMID:17028328; trsn<EY06981> PMID:17028328; trsn<EY06981>; 1 more
- mir-ban: mir-ban<20> PMID:19343200; mir-ban<EPg30491> PMID:12196398; mir-ban<EP3622> PMID:12196398
- CG12885: CG12885<f02499>
- PNPase: PNPase<EY09213>
- Uch: Uch<f00912>
- deg: deg<L12> PMID:1627479
- CG7304: CG7304<f05948>
- Su(rst)E304: Su(rst)E304<E304> PMID:10978286
- 18SrRNA: 18SrRNA<PL00621>
- JIL-1: JIL-1<4>; JIL-1<1>; JIL-1<5>; 6 more
- Cap-D3: Cap-D3<EY00456> PMID:17360778
- psq: psq<rum>; psq<EY13993>; psq<X1-30> PMID:8557044; 12 more
- Mod(var)E1350: Mod(var)E1350<E1350> PMID:11901117
- fln: fln<0> PMID:11134077
- mew: mew<EY09631>; mew<A1-5> PMID:9755209
- Cpr72Eb: Cpr72Eb<e03478>
- Msh6 (Msh6): Msh6<EY07308>
- CG31688: CG31688<CB03570> PMID:17194782; CG31688<EY00909>
- CG2694: CG2694<KO> PMID:31839537
- br: br<2Bd> PMID:7744254; br<2Bd> PMID:8150208; br<rbp-2> PMID:9013928; 15 more
- CG14646: CG14646<PL00136>
- Aprt (Adenine phosphoribosyltransferase): Aprt<5> PMID:38700995
- nolo: nolo<Δ4-12> PMID:24859129
- Pa1: Pa1<f01412>
- Nsun2: Nsun2<Δ21.5> PMID:29444437; Nsun2<ex1> PMID:22541559
- twl: twl<1>
- CG15515: vul<KO> PMID:41045928
- pyx: pyx<2> PMID:15731759; pyx<Df9> PMID:15731759; pyx<1> PMID:15731759; 2 more
- jub: jub<e03614>
- lncRNA:CR34335: lncRNA:CR34335<MB02722> PMID:39157585
- Nlg2: Nlg2<CL5> PMID:23136438; Nlg2<KO70> PMID:21228178; Nlg2<KO17> PMID:21228178; 1 more
- CG1640: Alat<G00282>; Alat<EY06928>
- CG4928: CG4928<EY01793>
- CG31221 (uncharacterized protein): CG31221<EY10678>; CG31221<f05025>
- Spf45: Spf45<KG02503> PMID:17154718; Spf45<J23> PMID:17154718
- CG42324: CG42324<MI08468-GFSTF.1> PMID:26102525
- mei-P26 (meiotic P26): mei-P26<16> PMID:15937125
- shr: shr<1>
- CG5348: CG5348<SK8> PMID:29051389; CG5348<SK4> PMID:29051389
- Obp83b: Obp83b<f00970>
- CG6191: Cables1<EY12761>
- lncRNA:CR44324: lncRNA:CR44324<KO> PMID:27516619
- Itpr: Itpr<05616> PMID:10833300; Itpr<X7A> PMID:10842240
- Pdp (Pyruvate dehydrogenase phosphatase): Pdp<e02351>
- ovo: ovo<svb-108> PMID:20512118; ovo<KG10083>; ovo<ovo-GAL4> PMID:39489490; 2 more
- fbp: Fbp<d07853>
- E(rst)I19: E(rst)I19<I19> PMID:10978286
- fs(2)ltoPP43: fs(2)ltoPP43<EY06640>
- W7: W7<W7> PMID:15545659
- sas: sas<d01006>
- Pten: Pten<2L100> PMID:15935772; Pten<2L100> PMID:12163412
- Rsph3: Rsph3<Δ3-5> PMID:31281031
- Rsph1 (Radial spoke head protein 1): Rsph1<Δ290> PMID:31281031
- Ephrin (ephrin): Ephrin<RS5> PMID:22615969; Ephrin<A>; Ephrin<KG09118> (recessive) PMID:16613832
- lncRNA:CR43282: lncRNA:CR43282<KO> PMID:27516619
- Pi3K59F: Pi3K59F<e03961>
- mtt: mtt<f06268> PMID:19564899; mtt<f01266> PMID:19564899
- Prp38: Prp38<G19491> PMID:18765666
- CG5892: CG5892<f01976>
- lncRNA:TS3 (long noncoding RNA: testis-specific 3): lncRNA:TS3<KO> PMID:27516619
- Rcd6: Rcd6<e00423>
- Atf6: Atf6<c05057>
- CG32459: CG32459<e04058>
- LRP1: LRP1<EY07878>
- syd: syd<PL00426>
- Dgp-1: Gtpbp1<EY11102>
- CG42699: Cep162<e00457>; Cep162<1> PMID:38442096
- CG7879: CG7879<c05931>
- Ube3a: Ube3a<15B> PMID:18701717; Ube3a<Δ3-8> PMID:18996915; Ube3a<Δ15-8> PMID:18996915; 5 more
- CG33199: CG33199<EY07992>
- BG00386: BG00386<BG00386> PMID:17028343
- hook: hook<9> PMID:9927460; hook<14> PMID:9927460; hook<1> PMID:9927460; 9 more
- Mes2: Mes2<01>
- Art3: Art3<c04615>
- Hen1: Hen1<EY10775>; Hen1<CB05312> PMID:17194782
- CR33013: CR33013<f04542>
- Glut1: Glut1<MI02222> PMID:25824290
- RluA-1: RluA-1<EY13178>
- CG3625: CG3625<13>
- mus213: mus213<ZII-1520> PMID:15166149; mus213<ZII-6078> PMID:15166149
- Aptx: Aptx<PL00352>
- TTLL3B: TTLL3B<Ubi.GFP> PMID:24414207
- Ir76b (Ionotropic receptor 76b): Ir76b<05>
- mRpL9: mRpL9<EY11025>
- Ir76a: Ir76a<α1S1> PMID:18245351
- Cep164: Cep164<12-6> PMID:36669498
- wmd: wmd<pter-exc7> PMID:18245854; wmd<pter-exc3> PMID:18245854; wmd<pter-exc10> PMID:18245854; 9 more
- vac: vac<1>
- sdk: sdk<MB05054> PMID:37535684; sdk<MI01498> PMID:25824290; sdk<MI01498-GFSTF.1> PMID:25824290
- Bet3: Bet3<EGFP> PMID:29273580
- GTD74-198: GTD74-198<GTD74-198> PMID:11156992
- CG15892: CG15892<f06121>
- CG11843: CG11843<c01611>
- Blm: Blm<EY03745> PMID:17507683; Blm<D2> PMID:17075047
- JMJD7: JMJD7<KO> PMID:28701701
- Indf: Indf<B> PMID:8978046; Indf<A> PMID:8978046
- Rcd2: Rcd2<LA00176>
- Lint-O: Lint-O<KO> PMID:35993198
- Gclm: Gclm<EY13184>; Gclm<L0580> PMID:12954617; Gclm<L0580> PMID:18779381
- CG31326: CG31326<c06215>
- CG7101: CG7101<f01197>
- ms(3)Z5802: ms(3)Z5802<Z5802> PMID:18405358
- rk: rk<1> PMID:20807433; rk<4> PMID:20807433; rk<4>; 2 more
- mip130: mip130<1-36> PMID:15256498; mip130<1-723+1-36> PMID:15256498
- Ip6k: Ip6k<GSG8942> PMID:18202369
- CG16953: CG16953<e01395>
- Lsp1alpha: Lsp1α<o> PMID:1703957
- prtp: prtp<Δ1> PMID:19927123; prtp<Δ2> PMID:19927123
- Srf: Srf<1>
- Mur29B: Mur29B<f00026>
- Rab40: Rab40<CRISPR> PMID:33666175; Rab40<EYFP> PMID:25942626; Rab40<f03950>
- Orc2: Orc2<2>
- CG32462 (uncharacterized protein): CG32462<f00303>
- PhKgamma: PhKγ<EY12008>; PhKγ<EY05998>
- CG32017: CG32017<5-M72> PMID:15340080
- Mod(var)1144: Mod(var)1144<1144> PMID:11901117
- CG31301: CG31301<f04660>
- taw: taw<1>
- Ars2 (Arsenic resistance protein 2): Ars2<StrepII-3XFLAG>; Ars2<StrepII-3XFLAG> PMID:40991927
- CtsL1: CtsL1<CC01377> PMID:17194782; CtsL1<Wee-P118> PMID:14668392; CtsL1<llcnbw38> PMID:9662479
- Argk1 (Arginine kinase 1): Argk1<PL00418>; Argk1<KG10020>
- te (tenerchaetae): te<1> (male)
- CG32795: CG32795<EY09263>
- l(3)S056003b: l(3)S056003b<S056003b> PMID:9409831
- CG30094: CG30094<e01566>
- Opbp (Optix-binding protein): Opbp<EY09071>
- Sox21b: Sox21b<f06429>
- Mod(var)26: Mod(var)26<26> PMID:11901117
- E(rst)D151: E(rst)D151<D151> PMID:10978286
- dah: dah<f04432>
- Reph: Reph<24>; Reph<KG01552>
- Rab3GAP1: Rab3GAP1<c00037>
- Lerp: Lerp<F6> PMID:26405051
- Sap47: Sap47<EY07944>; Sap47<201> PMID:15117418; Sap47<156> PMID:15117418; 1 more
- Eip78C: Eip78C<Δ31> PMID:25624267; Eip78C<A464.2M3> PMID:8878682; Eip78C<ME534>
- FucTA: FutA<f03774>
- Mod(Prat:bw)3-6 (Mod(Prat:bw)3-6): Mod(Prat:bw)3-6<3-6> PMID:12930749
- uno: uno<EY07021>; uno<cc1> PMID:33001976; uno<cc3> PMID:33001976; 2 more
- CG5245: CG5245<EY01254>
- kuz: kuz<1405Rev23> PMID:9428413; kuz<GSG4064-1> PMID:18202369; kuz<1405Rev4> PMID:9428413
- CG18131: CG18131<f04301>
- Rab30: Rab30<Gal4-KO> PMID:33666175; Rab30<EYFP> PMID:25942626
- Gug: Gug<EY14339>
- tre: tre<1>
- acd(2)5D10: acd(2)5D10<5D10> PMID:9405700
- CG14565: CG14565<f05859>
- Snp (Snipper): Snp<c00465> PMID:17135487; Snp<EP2457> PMID:17135487; Snp<EY16388>; 2 more
- plu: plu<f03331>
- form3: form3<Em31>; form3<MI08774-GFSTF.2> PMID:26102525; form3<f05866>
- Frl: Frl<59> PMID:37997920; Frl<59> PMID:35563792
- Drep2: Drep2<ex27> PMID:25392983; Drep2<EY12060> PMID:21511728; Drep2<ex13> PMID:25392983; 1 more
- ph-d: ph-d<214> (adult stage) PMID:2890438; ph-d<103> (adult stage) PMID:2890438; ph-d<208> (adult stage) PMID:2890438; 35 more
- lncRNA:CR43682: lncRNA:CR43682<KO> PMID:27516619
- Rhau: Rhau<EY09315>
- Gapdh2: Gapdh2<d08479>
- CadN: CadN<MI00393> PMID:21985007; CadN<M12> PMID:9247265
- nbs (nbs): nbs<EY15506>; nbs<EY15506> PMID:19395318; nbs<2K> PMID:22446318; 1 more
- GILT1: GILT1<CC00817> PMID:17194782; GILT1<EY03831>
- Taf3: Taf3<Fa4a> PMID:18367161
- sra: sra<A108>; sra<A108> PMID:16860744; sra<A426> PMID:16860744; 9 more
- CG8728: Mppa<LA00703>
- GTD74-77.3: GTD74-77.3<GTD74-77.3> PMID:11156992
- Vha100-2: Vha100-2<CB03404> PMID:17194782; Vha100-2<EY10255>
- lncRNA:CR43859: lncRNA:CR43859<KO> PMID:27516619
- eRF3: eRF3<CA06515> PMID:17194782; eRF3<EY12435>
- Stoml2: Stoml2<f02243>
- vnc: vnc<2>; vnc<14>
- Upf3: Upf3<1> PMID:21317294; Upf3<EY03241>
- CG8004: Mtx2<EGFP> PMID:39657051
- side-VI: side-VI<MI01052-GFSTF.1> PMID:25824290; side-VI<MI01052> PMID:25824290
- meg (megaoculus): meg<1>
- Cp110 (Centriolar coiled coil protein 110kDa): Cp110<Δ> PMID:24297749; Cp110<S.Ubi-p63E.mGFP6> PMID:24297749; Cp110<L.Ubi-p63E.mGFP6> PMID:24297749
- Jheh1: Jheh1<d08367>
- Sema1a: Sema1a<CA07125> PMID:17194782
- mrn: mrn<EP3605> PMID:17339330
- mib: mib<1> (male)
- pio: pio<f04210>
- CheA56a: CheA56a<LL01319> PMID:30002129
- CG11999 (uncharacterized protein): CG11999<EY08445>
- ftz: ftz<24xMS2> PMID:30061421; ftz<ΔHD.hb> (female) PMID:8524259
- Ald1: Aldo<EY13155>
- Tmep: Tmep<EY09136>
- CR11386: CR11386<f07325a>
- Mod(var)1259: Mod(var)1259<1259> PMID:11901117
- Vrp1: Vrp1<KO> PMID:21652648; Vrp1<04>
- Tmtc1: Tmtc1<EY11282>
- Usp7 (Ubiquitin-specific protease 7): Usp7<kim1> PMID:15749019; Usp7<Δ35> PMID:19995917
- rasp: Rsp<i16> PMID:2470640; Rsp<i16> PMID:407128; Rsp<i> PMID:17246219; 1 more
- CG6325: CG6325<LA00464>
- nclb: nclb<EY10712> (adult stage) PMID:21752937; nclb<1> PMID:21752937; nclb<EY10712>
- RecQ5: RecQ5<5> PMID:21203963; RecQ5<D1> PMID:19013260; RecQ5<D2> PMID:19013260
- Pri: Pri<L>
- Spn88Eb: Spn88Eb<SK3> PMID:29051389; Spn88Eb<SK2> PMID:29051389; Spn88Eb<e04451>
- 233y-a: 233y-a<233y-a> PMID:11777172
- CG7747: CG7747<f02221>
- Oda: Oda<CB03751> PMID:17194782
- CG31100: Glug<c00745>
- gbb: gbb<4> PMID:9636086; gbb<4> PMID:10353905
- Pex16: Pex16<1> PMID:21826223; Pex16<EY05323>
- Su(var)2-10: Su(var)2-10<CC02013> PMID:17194782; Su(var)2-10<EY01453>
- CG3328: CG3328<f02302>
- Cds: Cds<1> PMID:24603715; Cds<1> PMID:17151285
- Ir8a: Ir8a<1> PMID:21220098
- Ddx1: Ddx1<f05056>
- RalGPS (Ral GEF with PH domain and SH3 binding motif): RalGPS<EY01316>
- ClpX: ClpX<LA00797>
- mEFTs: mEFTs<EY11271>
- CG13744: CG13744<c05793>
- MESK4: MESK4<EP1015> PMID:11063696
- THADA: THADA<KO1> PMID:28399403; THADA<KO2> PMID:28399403
- FAM21: FAM21<KO> PMID:30661800
- laza: laza<22> PMID:16476663; laza<15> PMID:16476663
- CG42258 (uncharacterized protein): CG42258<e04368>
- CG9286: CG9286<f00745>
- stai: stai<exC> PMID:16580994; stai<KO> PMID:22808215
- CG9917: CG9917<EY16424>
- CG32313: CG32313<99> PMID:14597574
- so: so<9> PMID:7910468; so<1> PMID:7910468; so<10> PMID:7910468; 6 more
- Tbca (Tubulin binding cofactor A): Tbca<c02022>
- ics: ics<BG02577> PMID:15596544; ics<BG02577> PMID:22467865
- eff: eff<tre1> PMID:9106658; eff<1> PMID:9106658; eff<3> PMID:9106658; 2 more
- CG33958: CG33958<f05138>
- lncRNA:CR43823: lncRNA:CR43823<KO> PMID:27516619
- CG17801: trabl<EY09613>
- mgr (merry-go-round): mgr<DD1> PMID:8913753; mgr<e00315>
- Six4: Six4<EY09833>
- NT1: NT1<41> PMID:23892553; NT1<41> PMID:19018662
- Prx1: Prx1<f03548>
- mts: mts<EY12638>
- prc: prc<MB03017> PMID:23874219
- Gpdh1: Gpdh1<n1-5>; Gpdh1<EY01534>; Gpdh1<n0>; 6 more
- pcs: pcs<gs> PMID:12091316; pcs<NP2623> PMID:31296556; pcs<Δ1> PMID:31296556; 2 more
- pippin: pippin<EY16605>
- kay: kay<mNeonGreen> PMID:41325467; kay<EY12710>; kay<CC01156> PMID:17194782; 1 more
- vri: vri<EY01490> PMID:12835382
- Cyp6v1: Cyp6v1<EY12167>
- lncRNA:CR32582: lncRNA:CR32582<e03916>
- cic: cic<fet-E11> PMID:11714680; cic<1> PMID:10652276
- Srpk79D: Srpk79D<c00270>
- CG4678: CG4678<f03725>
- Mod(var)1420: Mod(var)1420<1420> PMID:11901117
- scramb2: scramb2<Δ57> PMID:16606691
- hop: hop<T-r7> PMID:7729418; hop<M637rev1> PMID:8314084
- pod1: pod1<BG02604> PMID:12948445
- Su(rst)C103: Su(rst)C103<C103> PMID:10978286
- B4 (B4): B4<f01442>; B4<EY08576>; B4<EY11067>; 2 more
- me31B: me31B<k06607> PMID:11546740; me31B<CB05282> PMID:17194782
- CG11670: CG11670<e03379>
- CG13659: CG13659<d10859>
- sle: sle<057> PMID:15848394; sle<256> PMID:15848394; sle<GS3144> PMID:15848394
- CG31542: CG31542<e04201>
- smk: smk<1>
- mir-210 (mir-210 stem loop): mir-210<Δ130> PMID:32913227
- sand: sand<e00867>
- Cox10: Cox10<c06394>
- ifm(2)RS11: ifm(2)RS11<1>
- CG11257: CG11257<f06315>
- Rheb: Rheb<7A1> PMID:21464442
- Pgant1: Pgant1<EY03741>
- rr: rr<55i>
- ras: ras<3> PMID:7476879; ras<2> PMID:7476879; ras<MR5B2> PMID:6815525; 3 more
- CG32069: Insep<PL00327>
- lncRNA:TS16: lncRNA:TS16<KO> PMID:27516619
- fwe: fwe<EY08496>
- HSPC300: HSPC300<EP506> PMID:17894861
- BG01564: BG01564<BG01564> PMID:17028343
- Gycbeta100B: Gycβ100B<MI08892-GFSTF.2> PMID:25824290; Gycβ100B<MI01568-GFSTF.2m-X> PMID:26102525; Gycβ100B<MI08892> PMID:25824290; 2 more
- Nup154: Nup154<k07701b> PMID:10511559; Nup154<zk-1> PMID:10511559
- Ccz1: Ccz1<EY16389>
- Pgam5-2: Pgam5-2<f03854>
- Sox21a: Sox21a<JC1> PMID:27187149; Sox21a<8> PMID:26690827; Sox21a<JC2> PMID:27187149; 1 more
- CG14442: CG14442<f06399>
- mei-175: mei-175<1> PMID:23173088
- CG10077: CG10077<754> PMID:17409077; CG10077<c04490>
- CG4970: CG4970<EY05822>
- mir-9c: mir-9c<KO> PMID:25535920
- PolH: PolH<Exc2.15> PMID:24553286; PolH<EY07711>
- zf30C (zinc finger protein 30C): zf30C<EP2228>; zf30C<EP518>
- gek: gek<NP5192> PMID:22007130; gek<omb1080> PMID:22007130; gek<EY02416>
- acd(2)5N17: acd(2)5N17<5N17> PMID:9405700
- CG10097: CG10097<e00276>
- dusky-body: dusky-body<1>
- Spn75F: Spn75F<PL00310>
- bon: bon<MI01217> PMID:25824290; bon<S043420> (female limited) PMID:15545640
- scat: scat<EU2290>; scat<Δ244> PMID:34712272; scat<Δ312> PMID:34712272
- Ttc19: Ttc19<f05160>
- smog: smog<04>
- ten: ten<1>
- Aladin: Aladin<e03860>
- CG17187: CG17187<f03477>
- Cyp49a1: Cyp49a1<MI06587-GFSTF.2p-X> PMID:26102525
- Svil: Svil<EY06775>
- Su(var)204 (Suppressor of variegation 204): Su(var)204<1> PMID:19057646
- acd(2)5M7: acd(2)5M7<5M7> PMID:9405700
- pk: pk<GO12> PMID:15329345; pk<f07080>; pk<f04137>; 2 more
- futsch: futsch<K68> PMID:16949836; futsch<K68> PMID:10839355
- FIG4: FIG4<Δ1> PMID:26662798
- CG18265: CG18265<EY11347>
- rg: rg<1>; rg<MI05253-GFSTF.0> PMID:25824290; rg<MI05253> PMID:25824290; 1 more
- dnc: Pde4<EY07963>; Pde4<MI03415-GFSTF.2> PMID:25824290; Pde4<EY08268>; 1 more
- CG32091: CG32091<e01941>; CG32091<PL00222>
- eve: eve<hb8Δ> PMID:24786295
- Nadk1b: Nadk1b<MB05931> PMID:34965438
- Sxl: Sxl<fb> (germline clone) PMID:1743482; Sxl<fc> (germline clone) PMID:8076519; Sxl<fhv1> (female) PMID:1743482; 22 more
- Cp190 (Centrosomal protein 190kD): Cp190<CB04933> PMID:17194782; Cp190<H4-1> PMID:21194420; Cp190<Ubi-p63E.C.EGFP> PMID:19178707; 2 more
- fj: fj<9-II> PMID:7555705; fj<3> PMID:7555705; fj<CB04634> PMID:17194782; 3 more
- betaTub60D: βTub60D<M1> PMID:35111755; βTub60D<Pin-1>
- CG14731: CG14731<c04833>
- jus: jus<f04904>; jus<BG02418> PMID:17028343
- mgl: mgl<793> PMID:21138977
- CG2747: Heatr5<EY06823>
- ifm(2)RU486: ifm(2)RU486<RU486>
- Muc14A: Muc14A<f00286>
- Ythdc1: Ythdc1<ΔN> PMID:27919077
- CG32579: Xkr<e02325>
- BTBD9: BTBD9<wlst2> PMID:22658601; BTBD9<wlst1> PMID:22658601
- Aplip1: Aplip1<ex> PMID:23904612; Aplip1<EK4> PMID:16332540
- CG13318: CG13318<c01061>
- CG31370: CG31370<c01792>
- Panx: Panx<Ctp-mut> PMID:33574069; Panx<g2> PMID:26494711; Panx<g1> PMID:26494711
- Evi5: Evi5<KG00813>
- Acer: Acer<Δ164> PMID:21270318; Acer<Δ168> PMID:21270318
- igl: igl<MI02290-GFSTF.1> PMID:25824290; igl<MI02290> PMID:25824290
- Ugt36F1: Ugt36F1<EY06116>
- CG5768: CG5768<PL00446>
- zfh1: zfh1<ΔRB> PMID:37995529
- CG6040: CG6040<unspecified> PMID:28381612
- jim: jim<OVK> PMID:10446279; jim<EY14946>; jim<OVK>
- CG4115 (uncharacterized protein): CG4115<c05379>
- CG42673: CG42673<07>
- S6kII (Ribosomal protein S6 kinase II): S6kII<D1> PMID:16763554
- CG6695: CG6695<EY11917>
- mir-999: mir-999<KO> PMID:25535920
- LIMK1: LIMK1<2> PMID:16529736; LIMK1<4> PMID:16529736; LIMK1<1> PMID:16529736; 1 more
- ALiX: ALiX<3> PMID:25635693; ALiX<f03094> PMID:25635693; ALiX<EY10362>
- RtcB (RtcB RNA ligase): RtcB<f05494>
- cv: cv<EY06384>; cv<70> PMID:15936330; cv<EP1349>
- mei-114: mei-114<1> PMID:23173088
- Su(rst)C478: Su(rst)C478<C478> PMID:10978286
- asrij: asrij<9> PMID:22110713
- Ogg1: Ogg1<f08013>
- grk: grk<ΔFRT> PMID:21103393
- CG30095: CG30095<EY09074>
- CG32486: CG32486<CC00904> PMID:17194782
- sni: sni<1> PMID:15120069
- aurB: aurB<1689> PMID:23948252
- CoRest: CoRest<EY14216>; CoRest<f04443>
- stmA: stmA<1> PMID:8150294; stmA<2>; stmA<p1>; 4 more
- sd: sd<2>; sd<CA07575> PMID:17194782; sd<ETX4> PMID:15126402; 4 more
- Hsp22: Hsp22<EY09909>
- CG5126: CG5126<f00916>
- Sprn: Sprn<MB12149> PMID:25265054
- lncRNA:CR43802: lncRNA:CR43802<KO> PMID:27516619
- Myo10A (Myosin 10A): Myo10A<f03968>
- Sptr: Sptr<f04272>
- bif: bif<LH93> PMID:9271427; bif<LH44> PMID:9271427; bif<EY08339>; 2 more
- iPLA2-VIA (calcium-independent phospholipase A2 VIA): iPLA2-VIA<Δ23> PMID:34506510
- mir-311: mir-311<L70> PMID:26222315
- asl (asterless): asl<c01524>
- CG9541: CG9541<f06873>; CG9541<MI09888-GFSTF.1> PMID:26102525
- ChAT (Choline acetyltransferase): ChAT<MI04508-GFSTF.0> PMID:25824290; ChAT<EY11136>
- sr: sr<B14.0> PMID:8957000; sr<1> PMID:15202997
- Su(dpp)YE28: Su(dpp)YE28<YE28> PMID:15972466
- vn: vn<1> PMID:9056776; vn<1> PMID:8806825; vn<wvn> PMID:8806825
- Washed-eye: Washed-eye<1>
- CG34210: CG34210<2-4>; CG34210<3-5>
- Bar: Bar<i>; Bar<rev-2> PMID:17247079; Bar<rev-2>; 31 more
- CG3009: CG3009<e00620>
- amos: amos<Roi-1>; amos<3> PMID:12925594; amos<1> PMID:12925594; 3 more
- nanos: nanos<EY01331>
- wun2: wun2<EP2527> PMID:11222152
- CG11030: CG11030<EY16676>
- Polr2G: Polr2G<c02314>
- CG44098: CG44098<f00567>
- thv: thv<1>
- Sos: Sos<02>; Sos<KG10074>
- CG31730: CG31730<c01798>
- tko: tko<Q116K.tTa> PMID:11560901; tko<25t> PMID:9434165
- inv: inv<Δ32> PMID:25172431; inv<30> PMID:7588069; inv<Δ24> PMID:25172431; 1 more
- Wed: Wed<1> (male)
- magu: magu<d00269> PMID:21723859; magu<KG02847b> PMID:21723859
- Hsp23: Hsp23<BG01483> PMID:14617383
- Bx: Bx<hdp-n89> PMID:18329012; Bx<hdp-a-1>; Bx<hdp-n60> PMID:18329012
- vkg: vkg<CC00791> PMID:17194782
- PGRP-LB: PGRP-LB<Δ> PMID:22118526
- lama: lama<716> PMID:8892229; lama<108> PMID:8892229; lama<615> PMID:8892229; 4 more
- scrib: scrib<EY04509>; scrib<c06968>; scrib<smi97B> PMID:12930751; 1 more
- mah: mah<e03587> PMID:28193893
- Abl: Abl<EY13532>
- BNIP3: BNIP3<CA06926> PMID:17194782
- HP5: HP5<EY10901> PMID:17255947; HP5<EY10901>
- Atx2: Atx2<EP3145> PMID:12524342
- ReepB: ReepB<EY06796>; ReepB<EY05130>
- lncRNA:CR43414 (long non-coding RNA:CR43414): lncRNA:CR43414<KO> PMID:27516619
- CG9095: CG9095<d09266>
- Dscam1: Dscam1<C20-6> PMID:15339648; Dscam1<A7-6> PMID:15339648; Dscam1<B7-2> PMID:15339648; 6 more
- sab: sab<1> (male)
- CG10576: CG10576<EY07625>
- Npc1a: Npc1a<EY00751> PMID:16079224
- Moca-cyp: Moca-cyp<EY06157>; Moca-cyp<KG10533>
- tau: tau<EP3597> PMID:12874119; tau<EP3203> PMID:12874119; tau<MI03440> PMID:25824290; 2 more
- Mad: Mad<Ez> PMID:9502722
- 2L0445: 2L0445<2L0445> PMID:17603107
- 188y: 188y<188y> PMID:11777172
- Diedel: Diedel<Δ1> PMID:35522719
- Sirt7: Sirt7<f07159>
- lncRNA:CR44805: lncRNA:CR44805<KO> PMID:27516619
- hoe1: hoe1<EY16232>; hoe1<f00446>
- Top3beta: Top3β<26> PMID:16762337; Top3β<16> PMID:16762337; Top3β<EP1432> PMID:10636841; 2 more
- TBC1D23: TBC1D23<EY11485>
- hsk: hsk<1> PMID:8913753
- Ilp7: Ilp7<1> PMID:20195512
- CycG: CycG<LA01025>; CycG<HR7> PMID:22976300; CycG<PL00406>
- BCL7-like: BCL7-like<EY10009>
- CG2698: CG2698<CB03026> PMID:17194782; CG2698<c03200>
- Ccn (Ccn): Ccn<EY07571>; Ccn<f03521>
- sax (saxophone): sax<2> PMID:19620392
- CheA29a (Chemosensory protein A 29a): CheA29a<f07701>
- fdl: fdl<P> PMID:10623899
- MESR3 (Misexpression suppressor of ras 3): MESR3<EP2221> PMID:11063696
- HmgD: HmgD<CB02648> PMID:17194782; HmgD<EY03609>
- blw: blw<EY08188>
- PAN2: PAN2<f00130>
- sel: sel<282>; sel<2R-278-38>; sel<unspecified> PMID:15166158
- CG6425: CG6425<f03393>
- Hexo2 (Hexosaminidase 2): Hexo2<f04129>
- Sec63: Sec63<CB04752> PMID:17194782; Sec63<CA06603> PMID:17194782
- Hk: Hk<EY10029>; Hk<2>; Hk<UH3> PMID:25189233
- gl(3R)60-38: gl(3R)60-38<3R-60-38>
- CG9386: CG9386<f07521>
- Atg5: Atg5<d04577>
- rm (rimy): rm<1>
- Obp56h: Obp56h<DsRed> PMID:36454098
- Cyt-b5: Cyt-b5<k09716>; Cyt-b5<k09716> PMID:8725239
- ifm(2)RU536: ifm(2)RU536<RU536>
- SW140: SW140<SW140-A15.10IIIW> PMID:10518507
- Trs20: Trs20<f01855>
- Krn: Krn<9-6-A> PMID:16712835
- ey: ey<OK107-6> PMID:19666017; ey<107.6B.1>; ey<W>
- Cul6: Cul6<c06238>
- alt: alt<EY11035>
- Pka-R1: Pka-R1<7I5>; Pka-R1<11D4>; Pka-R1<c06969>
- Cad74A: Cad74A<f00312>
- ww: ww<1> (male)
- sim: sim<S147912> PMID:9409832; sim<f05216>
- btd: btd<ΔBTD-box.4> PMID:32738261
- Doa: Doa<EY11301>; Doa<EY08857>; Doa<EMS-C> PMID:18660538; 1 more
- Hacd2: Hacd2<EY08894>
- Hgsnat: Hgsnat<EY13678>; Hgsnat<EY08878>
- CG11695: CG11695<e03298>
- Agpat4: Agpat4<f00486>
- Pvf2: Pvf2<d00645> PMID:22722927; Pvf2<c06947> PMID:16651377; Pvf2<c06947> PMID:12446570; 2 more
- bha: bha<1> PMID:17507684; bha<2> PMID:17507684
- CG4686 (uncharacterized protein): CG4686<PL00083>
- Vps35: Vps35<KI> PMID:26700726; Vps35<D628N> PMID:26700726; Vps35<KI-GFP> PMID:26700726
- para: para<ST76> PMID:17918245; para<ts1> PMID:7691105; para<V1848I> PMID:30572019; 6 more
- CG5662: CG5662<1> PMID:39657051
